Relations of Homo sapiens UQCC6 in curated interaction databases, through Pathway Commons

UQCC6 interacts with AIFM1 (IntAct/BioGRID) [PMID 29568061, 34079125]; APOO (BioGRID) [PMID 32877691]; GHITM (IntAct/BioGRID) [PMID 28514442, 33961781]; IMMP1L (IntAct/BioGRID) [PMID 31617661]; PARL (IntAct/BioGRID) [PMID 31617661]; PHB2 (BioGRID) [PMID 34079125]; SFXN1 (IntAct/BioGRID) [PMID 29568061, 34079125]; SLC25A12 (BioGRID) [PMID 32877691]; SLC25A51 (BioGRID) [PMID 32877691].